# regulation of epithelial cell migration, open tracheal system (GO:2000274)

Organism: Drosophila melanogaster
Source: FlyEnrichr library GO Biological Process 2018
Set type: genes annotated to a Gene Ontology biological process

Genes (11):
- bnl (branchless)
- Catsup (Catecholamines up)
- hh (hedgehog)
- Hrs (Hepatocyte growth factor regulated tyrosine kinase substrate)
- ple (pale)
- ptc (patched)
- Pu (Punch)
- robo1 (roundabout 1)
- robo2 (roundabout 2)
- sli (slit)
- Stam (Signal transducing adaptor molecule)
